Organism: Candida albicans SC5314
Source: Gene Ontology annotations
Aspect: biological process
Evidence codes: IEA electronic annotation

Genes annotated directly (1):
- MIS11 (trifunctional formate-tetrahydrofolate ligase/methenyltetrahydrofolate cyclohydrolase/methylenetetrahydrofolate dehydrogenase): acts upstream of or within, IEA

GO term: 10-formyltetrahydrofolate biosynthetic process
The chemical reactions and pathways resulting in the formation of 10-formyltetrahydrofolate, the formylated derivative of tetrahydrofolate.
Identifier: GO:0009257
Synonyms: 10-formyl-THF biosynthesis; 10-formyl-THF biosynthetic process; 10-formyltetrahydrofolate anabolism; 10-formyltetrahydrofolate biosynthesis; 10-formyltetrahydrofolate formation; 10-formyltetrahydrofolate synthesis
Parent terms: is a 10-formyltetrahydrofolate metabolic process; is a dicarboxylic acid biosynthetic process; is a tetrahydrofolate biosynthetic process
